Compound: PD230788
Species: Homo sapiens
Database: Probes & Drugs

Targets (4):
- KDM4E (lysine demethylase 4E): biochemical pActivity 4.5
- MAPT (microtubule associated protein tau): biochemical pActivity 4.4
- RORC (RAR related orphan receptor C): biochemical pActivity 5.0
- TP53 (tumor protein p53): biochemical pActivity 7.4
